V6R
Caenorhabditis elegans, Alliance of Genome Resources curated wild-type expression

Seam hypodermal cell, postembryonic blast cell

Identifier: WBbt:0004874
Parent terms: is a seam cell; is a V cell

Genes expressed here (21):
- cam-1 (Tyrosine-protein kinase receptor cam-1): (Nematoda Life Stage, in situ reporter) PMID:10476968
- cdh-3 (Cadherin-3): (Nematoda Life Stage, in situ reporter) PMID:9012534
- ceh-13 (Homeobox protein ceh-13): (Nematoda Life Stage, in situ reporter) PMID:18981268
- ceh-16 (Homeobox protein engrailed-like ceh-16): (Nematoda Life Stage, in situ reporter) PMID:15659483
- ceh-20 (Homeobox protein ceh-20): (Nematoda Life Stage, in situ reporter) PMID:15750187
- cki-1 (Cyclin-dependent kinase inhibitor 1): (Nematoda Life Stage, in situ reporter) PMID:9716524
- cye-1 (G1/S-specific cyclin-E): (Nematoda Life Stage, immunohistochemistry) PMID:12606285
- daf-3 (Smad protein daf-3): (Nematoda Life Stage, in situ reporter) PMID:9334330
- dpy-19 (C-mannosyltransferase dpy-19): (Nematoda Life Stage, in situ reporter) PMID:11023868
- egl-18 (Putative transcription factor egl-18): (Nematoda Life Stage, in situ reporter) PMID:23633508
- hbl-1 (C2H2-type domain-containing protein;Hunchback-like protein): (Nematoda Life Stage, in situ reporter) PMID:9917360
- lin-14 (Protein lin-14): (Nematoda Life Stage, immunohistochemistry) PMID:1916265; (Nematoda Life Stage, immunohistochemistry) PMID:2922060
- lin-39 (Homeobox protein lin-39): (Nematoda Life Stage, in situ reporter) PMID:18981268
- nhr-168 (Nuclear Hormone Receptor family): (Nematoda Life Stage, in situ reporter) PMID:11997343
- nhr-25 (Nuclear hormone receptor family member nhr-25): (Nematoda Life Stage, in situ reporter) PMID:10772806
- pal-1 (Homeobox protein pal-1): (embryo Ce, in situ reporter) PMID:31923384
- peb-1 (FLYWCH-type zinc finger-containing protein peb-1): (Nematoda Life Stage, immunohistochemistry) PMID:15581870
- plx-1 (Sema domain-containing protein): (Nematoda Life Stage, in situ reporter) PMID:11959816
- pry-1 (Axin-like protein pry-1): (Nematoda Life Stage, in situ reporter) PMID:12023307
- rnt-1 (Runt-related transcription factor rnt-1): (Nematoda Life Stage, in situ reporter) PMID:16236764
- scc-1 (Sister chromatid cohesion protein 1): (Nematoda Life Stage, immunohistochemistry) PMID:12808038
